prevention of polyspermy
Rattus norvegicus, Gene Ontology annotations

The negative regulation of fertilization process that takes place as part of egg activation, ensuring that only a single sperm fertilizes the egg.

Identifier: GO:0060468
Synonyms: negative regulation of fertilization involved in egg activation; polyspermy block
Parent terms: is a negative regulation of fertilization; part of egg activation
Child terms with annotated genes: cortical granule exocytosis (2)
Aspect: biological process
Evidence codes: IBA biological aspect of ancestor; IDA direct assay; IEA electronic annotation; ISO sequence orthology; ISS sequence or structural similarity

Genes annotated directly (7):
- Adam24 (ADAM metallopeptidase domain 24): acts upstream of or within, ISO
- Astl (astacin like metalloendopeptidase): involved in, IBA; IEA; ISO
- Plat (plasminogen activator, tissue type): involved in, IDA PMID:1515147
- Tpst2 (tyrosylprotein sulfotransferase 2): acts upstream of or within, ISO
- Zp1 (zona pellucida glycoprotein 1): involved in, IBA
- Zp2 (zona pellucida glycoprotein 2): involved in, IBA; ISO; ISS PMID:22472438
- Zp4 (zona pellucida glycoprotein 4): involved in, IBA

Further genes annotated to more specific terms (2):
Myh9, Nlrp5
